GO term: positive regulation of mononuclear cell migration
Species: Macaca mulatta
Database: Gene Ontology annotations
Description: Any process that increases the rate, frequency or extent of mononuclear cell migration. Mononuclear cell migration is the movement of a mononuclear cell within or between different tissues and organs of the body.
Identifier: GO:0071677
Synonyms: up regulation of mononuclear cell migration; up-regulation of mononuclear cell migration; upregulation of mononuclear cell migration
Parent terms: is a positive regulation of leukocyte migration; is a regulation of mononuclear cell migration
Regulates: positively regulates mononuclear cell migration
Child terms with annotated genes: positive regulation of monocyte chemotaxis (16); positive regulation of macrophage migration (17); positive regulation of lymphocyte migration (26); positive regulation of monocyte extravasation (2); positive regulation of dendritic cell chemotaxis (8)
Aspect: biological process
Evidence codes: IEA electronic annotation

Genes annotated directly: involved in, IEA (4):
- LOC100427967 (galectin-9)
- LOC106993942 (galectin-9B)
- AIF1 (allograft inflammatory factor 1)
- LGALS3 (galectin 3)

Further genes annotated to more specific terms (62):
- CX3CR1 (C-X3-C motif chemokine receptor 1)
- PYCARD (PYD and CARD domain containing)
- CCL1 (C-C motif chemokine ligand 1)
- CREB3 (cAMP responsive element binding protein 3)
- CCR1 (C-C motif chemokine receptor 1)
- CCL3 (chemokine (C-C motif) ligand 3)
- CXCL10 (C-X-C motif chemokine ligand 10)
- CCR6 (C-C motif chemokine receptor 6)
- GAS6 (growth arrest specific 6)
- SPI1 (Spi-1 proto-oncogene)
- STK39 (serine/threonine kinase 39)
- ADAM10 (ADAM metallopeptidase domain 10)
- CXCL17 (C-X-C motif chemokine ligand 17)
- SERPINE1 (serpin family E member 1)
- MAPK1 (mitogen-activated protein kinase 1)
- OXSR1 (oxidative stress responsive kinase 1)
- TNFSF18 (TNF superfamily member 18)
- CXCL13 (C-X-C motif chemokine ligand 13)
- CCR2 (C-C motif chemokine receptor 2)
- IL12A (interleukin 12A)
- P4HB (prolyl 4-hydroxylase subunit beta)
- TREM2 (triggering receptor expressed on myeloid cells 2)
- ASCL2 (achaete-scute family bHLH transcription factor 2)
- CCL5 (C-C motif chemokine ligand 5)
- AGER (advanced glycosylation end-product specific receptor)
- MSTN (myostatin)
- TRPV4 (transient receptor potential cation channel subfamily V member 4)
- FPR2 (formyl peptide receptor 2)
- ITGB3 (integrin subunit beta 3)
- PTK2B (protein tyrosine kinase 2 beta)
- DOCK8 (dedicator of cytokinesis 8)
- TNFRSF14 (TNF receptor superfamily member 14)
- MMP14 (matrix metallopeptidase 14)
- CALR (calreticulin)
- C5AR1 (complement C5a receptor 1)
- AKIRIN1 (akirin 1)
- PLA2G7 (phospholipase A2 group VII)
- C3AR1 (complement C3a receptor 1)
- RHOA (ras homolog family member A)
- A0A5F7ZLK6
- CX3CL1 (C-X3-C motif chemokine ligand 1)
- LGMN (legumain)
- JAM2 (junctional adhesion molecule 2)
- WNT5A (Wnt family member 5A)
- ABL1 (ABL proto-oncogene 1, non-receptor tyrosine kinase)
- TMEM102 (transmembrane protein 102)
- RARRES2 (retinoic acid receptor responder 2)
- MAPK3 (mitogen-activated protein kinase 3)
- FADD (Fas associated via death domain)
- MOSPD2 (motile sperm domain containing 2)
- CCL7 (C-C motif chemokine ligand 7)
- ADAM17 (ADAM metallopeptidase domain 17)
- APP (amyloid beta precursor protein)
- CCL21 (C-C motif chemokine ligand 21)
- C1QBP (complement C1q binding protein)
- WNK1 (WNK lysine deficient protein kinase 1)
- CCR7 (C-C motif chemokine receptor 7)
- CSF1 (colony stimulating factor 1)
- MADCAM1 (mucosal vascular addressin cell adhesion molecule 1)
- CMKLR1 (chemerin chemokine-like receptor 1)
- MDK (midkine)
- ANO6 (anoctamin 6)
